Disease: nuclear type mitochondrial complex I deficiency 33
Species: Rattus norvegicus
Database: Alliance of Genome Resources disease annotations
Description: A nuclear type mitochondrial complex I deficiency that has material basis in homozygous or compound heterozygous mutation in the NDUFA6 gene on chromosome 22q13.2.
Identifier: DOID:0112097
Synonyms: MC1DN33
Parent terms: is a autosomal recessive disease; is a nuclear type mitochondrial complex I deficiency
Evidence codes: IEA electronic annotation

Associated genes (1):
- Ndufa6 (NADH:ubiquinone oxidoreductase subunit A6): implicated via orthology, IEA based on NDUFA6 (Hsa)
